ZNF589 (zinc finger protein 589)
Homo sapiens, ChEA3, Enrichr query co-occurrence library

Content: the 300 genes that most often appear with the factor in gene lists submitted for enrichment analysis

Co-occurring genes (296):
NCOA3 EGR1 LRIG1 HOOK2 AURKB FOS EPRS1 POLR1G CDC25A SOX4 DDR2 BHLHE40 PHGDH CHEK2 PKN1 SMAD3 STAT1 DNMT3B HOOK1 TRIB1 MYC PRXL2A PLK1 DNMT1 ICAM1
FOXO1 DDIT4 NUSAP1 PXDN B3GNT2 CDH15 POU5F1 DAG1 AMT ZMIZ1 CELSR1 WDR6 IQGAP1 LITAF ERBB2 PLXNB1 EGR2 CXCR4 ABCC5 BLM CEBPA VCL FANCA CCL2 PFKFB3
CXCL8 PSMB8 KIF21B ARID5B MCM3 BCL11A SYNE2 RGS2 CXCL2 FOSL2 VSIG2 PRDM1 RPS6KA2 JARID2 MAP4 IRF8 TCTA POLR1B MELTF UBA7 WSB1 PFKFB4 P4HTM IKZF1 SPRY4
FOSL1 PRKCB DNPEP DNMT3A MAP7 SOX2 BACH2 CREB5 FZD5 PLPPR3 PRKCD HHAT COLEC11 NOTCH1 FADS1 PMAIP1 PTPN1 SLC26A6 LAMC1 IMPDH2 NFIL3 ST6GAL1 MAP3K8 CAMKV CTSC
INSIG1 ITM2C CTDSP2 CEBPB TNFAIP3 ZFP36L1 FZD7 HYOU1 SRCAP LFNG STAT3 NFKB1 FGFR1 MYBL2 STMN3 TSPAN33 NFE2L3 TSC22D3 P4HA2 KHDC4 TNC SLC39A8 CTSD CPEB4 GNPDA1
KRI1 HSPD1 SORL1 SLC37A4 TPM1 PLAU E2F2 TSKU HMOX1 SMARCC1 APEH CDCA7L SPRED2 PARP1 CALU IRF1 MAP4K4 PTGER4 SMAD7 TMEM109 MICB ARHGEF2 FUBP1 RBM6 TRAIP
GLS2 CELSR3 NCKIPSD TIAM1 CXCL1 KIF1A STAT5B CIRBP SERBP1 AHSA2P DUSP6 CARMIL1 SLC15A3 CYP2S1 FZR1 SMIM29 RMI2 CD44 SOX13 F11R JUN SCARB1 KIF11 HELLS ICAM3
THBS1 MEF2C PDLIM7 SBK1 ERRFI1 COL7A1 ID2 BRWD1 TMEM268 SHISA5 FAM193B PDPK1 PPP1R15A NUP210 PHACTR2 NSD1 PCK2 SEC14L3 AP1M2 SGK1 PSMB9 ATF4 VDR BAMBI LPCAT1
DECR1 FZD9 NICN1 IP6K2 STAT5A ZBTB40 KLF4 SLC25A20 TOP2A CBX7 CCDC86 SERPINB8 IGFBP3 NR3C1 NLRP2 NUPR1 KLHDC8B PIM2 RPS6KA1 ARID3A ID1 AKAP12 LMNB1 NRXN2 OSER1
ADM EFNA2 MYO1B GCA S100A11 GNA12 FUT1 BIRC5 HIC2 GATD3 ETV5 CDCA7 SYT11 SLC2A3 PPP1R13B TP53 GDF15 TUFT1 SLC7A6 GADD45B DMTF1 SLC5A6 GC BCL9L SOCS1
NR5A2 CCND1 DLEC1 SLC44A2 IL6ST SFMBT1 FADS2 ENOSF1 ERAP2 ARNT2 ETV1 NFKBIA SLC27A3 OIP5 NOTCH2 BSN GPX1 DOCK9 CEBPD SATB1 FRAT2 ARL4C FLNB RHOA ATRIP
ADAT2 VCAN TSPAN14 CAMTA1 PSIP1 SOCS2 IER3 NFATC3 ASXL1 CCNA2 CARD11 ACOD1 MCM7 TTYH3 MAT2A APOE KEAP1 H2AX ADCY8 ZSWIM8 DPP4
